Organism: Gallus gallus
Source: Gene Ontology annotations
Aspect: biological process
Evidence codes: IBA biological aspect of ancestor; IEA electronic annotation

Genes annotated directly (2):
- IST1 (IST1, ESCRT-III associated factor): involved in, IEA
- DCTN3 (dynactin subunit 3): involved in, IEA; IBA

Genes annotated directly: involved in, IBA (9):
SEPTIN12, SEPTIN14, SEPTIN2, SEPTIN2L, SEPTIN3, SEPTIN4, SEPTIN6, SEPTIN7, SEPTIN9

Further genes annotated to more specific terms (57):
- CHMP2A (charged multivesicular body protein 2A)
- MTMR4 (myotubularin related protein 4)
- TRIM36 (tripartite motif containing 36)
- WASHC5 (WASH complex subunit 5)
- CHMP7 (charged multivesicular body protein 7)
- CHMP4B (charged multivesicular body protein 4B)
- ZFYVE19 (zinc finger FYVE-type containing 19)
- VPS4A (vacuolar protein sorting 4 homolog A)
- SPIRE2 (spire-type actin nucleation factor 2)
- ORC4 (origin recognition complex subunit 4)
- CIT (citron rho-interacting serine/threonine kinase)
- SNX33 (sorting nexin 33)
- SNX9 (sorting nexin 9)
- MAP9 (microtubule associated protein 9)
- STMN1 (stathmin 1)
- EFHC1 (EF-hand domain containing 1)
- LUZP1 (leucine zipper protein 1)
- RAB35 (RAB35, member RAS oncogene family)
- IQGAP2 (IQ motif containing GTPase activating protein 2)
- MYH10 (myosin, heavy chain 10, non-muscle)
- CHMP1B (charged multivesicular body protein 1B)
- INCENP (inner centromere protein)
- SPIRE1 (spire type actin nucleation factor 1)
- ANK3 (ankyrin 3)
- CHMP2B (charged multivesicular body protein 2B)
- INCENPL (inner centromere protein antigens 135/155kDa-like)
- BBS4 (Bardet-Biedl syndrome 4)
- ARF1 (ADP ribosylation factor 1)
- ECT2 (epithelial cell transforming 2)
- RHOC (ras homolog family member C)
- SPIRE1L (spire-type actin nucleation factor 1-like)
- IQGAP3 (IQ motif containing GTPase activating protein 3)
- ALKBH4 (alkB homolog 4, lysine demethylase)
- UNC119 (unc-119 lipid binding chaperone)
- LOC429032 (rac GTPase-activating protein 1-like)
- CHMP3 (charged multivesicular body protein 3)
- ROCK2 (Rho associated coiled-coil containing protein kinase 2)
- NUSAP1 (nucleolar and spindle associated protein 1)
- MTMR3 (myotubularin related protein 3)
- KIF4B (kinesin family member 4B)
- RACGAP1 (Rac GTPase activating protein 1)
- VPS4B (vacuolar protein sorting 4 homolog B)
- CHMP4C (charged multivesicular body protein 4C)
- ANLN (anillin actin binding protein)
- SPAST (spastin)
- SPTBN1 (spectrin beta, non-erythrocytic 1)
- SNX18 (sorting nexin 18)
- LOC768589 (baculoviral IAP repeat-containing protein 5.1-like)
- CHMP5 (charged multivesicular body protein 5)
- PLK1 (polo like kinase 1)
- ZFYVE26 (zinc finger FYVE-type containing 26)
- BIRC5 (baculoviral IAP repeat containing 5)
- RTKN (rhotekin)
- KLHDC8B (kelch domain containing 8B)
- CEP55 (centrosomal protein 55)
- CENPA (centromere protein A)
- SPG20 (spastic paraplegia 20 (Troyer syndrome))

GO term: cytoskeleton-dependent cytokinesis
A cytokinesis that involves the function of a set of proteins that are part of the microfilament or microtubule cytoskeleton.
Identifier: GO:0061640
Parent terms: is a cytokinesis
Child terms with annotated genes: mitotic cytokinesis (51); assembly of actomyosin apparatus involved in cytokinesis (5); meiotic cytokinesis (5); cleavage furrow formation (6); cleavage furrow ingression (2); contractile ring contraction (1); actomyosin contractile ring organization (5)
